Compounds and their targets, Probes & Drugs
Organism: Homo sapiens

PD146659: BAD (biochemical pActivity 5.01); BCL2 (biochemical pActivity 6.14)
PD147902: BAD (biochemical pActivity 5.25); BCL2 (biochemical pActivity 6.8)
PD146400: BAD (biochemical pActivity 5.28); BCL2 (biochemical pActivity 6.96)
PD147057: BAD (biochemical pActivity 5.39); BCL2 (biochemical pActivity 5.85)
PD146001: BAD (biochemical pActivity 5.49); BCL2 (biochemical pActivity 7.09)
PD147042: BAD (biochemical pActivity 5.62); BCL2 (biochemical pActivity 7.04)
PD145706: BAD (biochemical pActivity 5.64); BCL2 (biochemical pActivity 6.81)
PD145717: BAD (biochemical pActivity 5.64); BCL2L2 (biochemical pActivity 5.66); BCL2 (biochemical pActivity 5.37)
PD146794: BAD (biochemical pActivity 5.88); BCL2 (biochemical pActivity 6.54); MCL1 (biochemical pActivity 6.37)
PD146480: BAD (biochemical pActivity 5.95); BCL2 (biochemical pActivity 7.25)
PD146722: BAD (biochemical pActivity 6.2); BCL2 (biochemical pActivity 6.72); MCL1 (biochemical pActivity 7.12)
FB49: BAG3 (cellular pActivity 4.35)
PD128199: BAK1 (biochemical pActivity 5.54); MCL1 (biochemical pActivity 5.54)
PD195421: BAS (substrate; covalent)
MSN-125: BAX (biochemical pActivity 5.22)
MSN-50: BAX (biochemical pActivity 5.4)
BAM7: BAX (biochemical pActivity 5.72; cellular pActivity 5.09); BCL2 (biochemical pActivity 5.52)
PD085785: BAX (biochemical pActivity 6.1; cellular pActivity 6.16); BCL2 (biochemical pActivity 4.92)
WAY-636642: BAX (biochemical pActivity 6.59)
SMBA 1: BAX (biochemical pActivity 7.37)
BTdCPU: BAZ1A (cellular pActivity 5.8)
BAZ1A-IN-1: BAZ1A (cellular pActivity 6.28)
PD085787: BAZ2A (biochemical pActivity 6.0); BAZ2B (biochemical pActivity 6.11)
PD242596: BAZ2B (biochemical pActivity 5.07)
PMID25719566C1: BAZ2B (inhibitor; biochemical pActivity 4.6); BAZ2A (biochemical pActivity 4.29)
PMID25719566C7: BAZ2B (inhibitor; biochemical pActivity 5.96); BAZ2A (biochemical pActivity 6.22)
MELDONIUM: BBOX1 (biochemical pActivity 4.21)
Selenium compound 1: BBOX1 (biochemical pActivity 5.12); EHMT2 (biochemical pActivity 5.36); EHMT1 (biochemical pActivity 5.31)
ETHYL DIMETHYL AMMONIO PROPANE SULFONATE: BBOX1 (biochemical pActivity 5.17)
PD219903: BCAM0186 (cellular pActivity 5.54)
PD187021: BCAT1 (biochemical pActivity 4.74)
PD187022: BCAT1 (biochemical pActivity 4.88)
BCAT-IN-4: BCAT1 (biochemical pActivity 5.63)
BCATc Inhibitor 2: BCAT1 (biochemical pActivity 6.64)
PD242514: BCAT2 (biochemical pActivity 4.3)
BAY_771: BCAT2 (biochemical pActivity 4.97); BCAT1 (cellular pActivity 5.19)
PD233452: BCAT2 (biochemical pActivity 5.1); BLM (biochemical pActivity 4.7); AMPC (biochemical pActivity 4.15)
N-(4-(1H-Pyrazol-3-yl)phenyl)benzamide: BCAT2 (biochemical pActivity 5.2)
PD217028: BCAT2 (biochemical pActivity 5.6)
BCAT-IN-2: BCAT2 (biochemical pActivity 7.05); BCAT1 (biochemical pActivity 6.6)
